resistance to chemicals: increased (1,8-cineole)
Candida albicans SC5314, Candida Genome Database phenotype annotations

Parent terms: is a resistance to chemicals: increased

Genes whose perturbation gives this phenotype (2):
- KAR3 (Kar3p): null, homozygous diploid, classical genetics PMID:37058783; null, heterozygous diploid, classical genetics PMID:37058783
- USO5 (Uso5p): null, homozygous diploid, classical genetics PMID:37058783; null, heterozygous diploid, classical genetics PMID:37058783
